microRNA set: regulation of B cell activation
Species: Mus musculus
Database: miEAA, miRPathDB GO Biological process mature

microRNAs (1):
mmu-miR-3078-5p
